# aphidicolin

Organism: Homo sapiens
Source: Harmonizome dataset GeneRIF Biological Term Annotations
Set type: biological term
Association: gene-biological term associations from literature-supported statements describing functions of genes
Measurement: association by literature curation

A tetracyclic diterpenoid that has an tetradecahydro-8,11a-methanocyclohepta[a]naphthalene skeleton with two hydroxymethyl substituents at positions 4 and 9, two methyl substituents at positions 4 and 11b and two hydroxy substituents at positions 3 and 9. An antibiotic with antiviral and antimitotical properties. Aphidicolin is a reversible inhibitor of eukaryotic nuclear DNA replication. (Chemical Entities of Biological Interest Ontology, CHEBI_2766)

Genes (5):
- DCK (deoxycytidine kinase)
- PLK2 (polo like kinase 2)
- RPA2 (replication protein A2)
- TERT (telomerase reverse transcriptase)
- TNFSF10 (TNF superfamily member 10)
